# PHEOCHROMOCYTOMA

Organism: Homo sapiens
Source: Enrichr library ClinVar 2025
Set type: genes associated with a disease
Resource: https://www.ncbi.nlm.nih.gov/clinvar/

Genes (12):
MAX, VHL, SDHA, SDHB, RET, TMEM127, NF1, SDHC, SDHD, CIAO1, MPZ, KIF1B
